Organism: Mus musculus
Source: Enrichr library TRANSFAC and JASPAR PWMs
Set type: genes with a predicted binding motif of a transcription factor near the promoter
Resource: http://jaspar.genereg.net/html/DOWNLOAD/

Genes (1772):
Cstdc4, Slfn2, Or5p57, 2210016L21Rik, Tmem170b, Mrgpra6, Reg1, Rtn1, Klra7, Klhl23, Lgsn, Psg20, 4930407I10Rik, Or5w15, Fhip1a, Scn11a, Adam20, Serp1, Ogfod3, Cntn3, Lep, Mrpl16, Sppl2a, Atp10b, Or11i1,
Cyp2c39, Slc35f4, Or9g20, Blk, Trim54, Cmbl, Ms4a5, H1f3, Gja8, H2al1e, CYPT9, Zfp292, Gimap3, Nhsl1, Myt1, Ccdc191, Krtap4-6, A4galt, Or6c214, Sema3a, Or5k17, Vash2, Mmgt1, Or6y1, Dlg5,
Brf1, Nudc, Cd3d, Samd9l, Ap3b2, Or52e8b, Akr1b1, Ppil4, Slc10a3, Pkib, Or5b12b, LOC100042428, Derl1, Fap, Or13p5, Ccn2, Inpp5j, Zfp558, Amot, Nlgn1, Vmn2r82, Rmdn1, Smpdl3b, Gm17019, AI661453,
Maob, Zfp1005, Klrb1, Zfp819, Rpgrip1, Csrnp3, Amhr2, Smarcad1, Cyb5r4, Klhl42, Pcdha9, Agbl3, Frmd7, Vmn1r186, Sprr1b, Cd200r4, Noxred1, Zc3h13, Oxr1, Pabpc1l, AI607873, Fmo4, Sall2, Pnp2, Cma1,
Cyth1, Or4f47, Adam25, Cfap43, Spaca7b, Ang2, Alox12b, Vwde, Cyp2d22, Afg1l, Ccdc15, Or6d14, Dlg3, Cldn34a, Arel1, Nccrp1, Gimap9, Mrps23, Spint3, Evl, Hspa1a, Ear14, Or6c3b, Tigit, Gsta2,
Bcl2a1a, Mul1, Or4c10, Srfbp1, Or4f4b, Ldhd, Ndc1, Cd59a, Vmn2r16, Cib3, Phgdh, Spaca6, Ccl21e, Vmn2r62, Or1e26, Rrp15, Gbp5, Nlrp4b, Tubb5, Ceacam5, Naca, Or5b121, Cfap77, Oxnad1, Gcdh,
Sult2a4, Galnt2, Ptpro, Or8k1, Vat1l, Or6c213, Vmn2r11, Hmbs, Spesp1, Sugp1, 4930522H14Rik, Spata31, Serpina10, Exosc4, Speer4d, Or4a67, Nscme3l, Trerf1, Or11g24, Txk, Fam110c, Pja1, 2900092C05Rik, Zfp791, Cad,
Sun2, Or51a7, Oas1e, Fam3b, Gpr142, Or6c75, Ccl21a, Gm11541, Pate9, Ccdc73, Nudt16, Stfa2, Klf6, Taar5, Vmn1r53, Trp53inp1, Krtap4-13, Slc6a20b, Slco6c1, Kcnk15, Spcs3, Cped1, Grm1, Or13p10, Fzd6,
Pate2, Morc1, Mcpt9, Slc45a4, Zfp354b, Med12, Clk2, Krt31, Myadml2, Dema1, Rara, Cstdc1, Or51l4, Btc, Ceacam2, Snx8, Spink12, Gm1322, Ablim1, Zfp120, Krt2, H2al1o, Gm14391, Ankef1, Akr1c6,
Vmn2r76, Vmn2r9, Crx, Cdipt, Sfxn4, Chst4, Sprr2a1, LOC100039614, Cd207, Or11j4, Ugt3a2, Sirpb1b, Mup10, Sack1b, Svs4, Timp3, Nckap5l, Armc1, Slco6d1, Vnn3, Or8b12i, Or8g20, Atp9b, Chst14, Suclg1,
Havcr1, Zfp458, Mup12, Hilpda, Ins1, Adam26b, Scgb2b24, Tmt1b, Actg2, Gm14092, Trhde, Crisp4, Cacnb1, Marco, Cyp3a59, Pomc, Krt83, 4921539E11Rik, Or5af1, Eif5a2, Speer1m, Prkrip1, Pyy, Gdf2, Fcgrt,
Krt35, Hnrnpf, Pcdhga9, Ess2, Krtap15-1, Ugt3a1, Cp, Msrb2, Or5k3, Tmem278, Robo4, Ralyl, Vmn2r88, Rpusd3, Vmn2r-ps158, Itih2, Or8b51, Lyset, Cntrl, Myo19, Zscan4e, H3c1, Tal1, Ccr9, Slc35g3,
1700020A23Rik, Cfhr4, Galnt5, Or5g26, Setmar, Dmrtc1a, Or5d16, Pdcl2, Or2y10, Or7d9, Tmem35a, Actl7b, P2ry4, Or52u1, Plekhg1, Cd3g, Zscan12, Nlrp6, Zscan4b, Lingo2, Rbms2, Zc3hc1, Mthfs, Lpp, Sbp,
Spata7, H2-Eb1, Cyp3a11, Akr1c18, Or10v9, Ccl21b, Trim12a, Smr3a, Ppp1r17, Ahsg, Slc9a4, Or5ak20, Klra4, Or9g10, Or4c101, Prkar1b, Rusc2, Mfap3l, Wipf2, Cldn5, 9530002B09Rik, Mboat1, Or2f2, F2, Mptx1,
Or2h2c, Vmn2r61, Pdcd1lg2, Vmn1r49, Fam229b, Dexi, Nectin4, Asap3, Myh1, Taf5, Trmt61a, H4c4, Sar1b, Pcdhgb4, Zfp677, Fastkd2, Speer4e1, Ugt2b1, Slc68a1, Vmn1r203, LOC100040160, Crtam, Vmn1r168, Or10n1, Zscan4d,
Gabrb1, Zrsr2, Or8b4, Pttg1, Or8g2, Col8a2, Klhl35, 2310022A10Rik, Psmb7, Gm11992, Insig2, Il1a, Oscar, Creb3l1, Plscr2, Colgalt2, Cd69, Tc2n, Ints4, Gapt, Cypt14-ps, Isx, Ugt1a7c, Fen1, Pls3,
Anxa1, Ddx18, Tigd3, Ska1, Or2b28, Or10ag56, Or12k7, Bpifa6, Lars1, Acin1, Erlec1, Klra6, Ugt2a1, Vmn1r171, Tmem33, Pramel48, Ccdc30, Defa27, Hadh, Pax8, Eif3l, Taok1, Sytl5, Fmo9, Arnt,
Cltrn, Rs1, Slc15a4, Kir3dl2, BC053393, AY761185, Aqp3, Rsph4a, Defa30, Pcdhb16, Kif3b, Or2y6, Prickle2, Srarp, Ankub1, Slc28a3, Chil3, Rergl, Or52n5, Gm13611, Adtrp, Or5an1, Vav3, Krt39, Dtx3l,
Or5d40, CYPT10, Vmn1r54, D830030K20Rik, Vmn1r215, Klra1, Pepf, Hc, Myo1e, AI597468, Slc5a11, Mylk, Ermard, Mitd1, Cep164, Svs3a, 4933402N03Rik, Or2av9, Pkdrej, 3830403N18Rik, Ly6k, Gdpd4, BC088983, Qsox2, Or4p21,
Klrg2, Prrg1, Srpk1, Or8b35, Or5t18, Or8b12b, Tasl, 4930480E11Rik, Ubash3a, Or13ae2, Galnt6, Rpf1, Ces2a, Lims1, Krtap4-26, Snap23, Rhbg, Or10aa1, Tsga13, Or8b44, F13a1, Or8g53, Sis, 1810024B03Rik, Sult2a3,
Gngt1, Tesl1, Slc24a4, Vmn1r42, Ugt1a2, Oog4, Ica1l, Akr1b7, Gpx5, Pglyrp3, Ankra2, Usp26, Zfp788, Psd3, Gbf1, Cldn2, Adh1, Prss16, Fgd3, Tmem232, Naxd, Vmn1r11, Ncam1, Efcab9, Themis3,
Zfp768, Rhox3a, Ugt2b5, Or8b49, Rpf2, Exoc1, Defa23, Ddc, Trpc2, Or8j3b, Nars1, Sult6b2, LOC100039574, Ly6i, Trim32, Gatad2b, Or10j7, Cdyl, Pld5, Them4, Disp2, Snx29, Prl3c1, Ros1, Or6c65,
Prss54, Cyp4a10, Por, Rnf157, Wdr53, Glyatl3, Snw1, Or8k3b, Ppp2cb, Zfp30, Scgb2b19, Nek3, Zic3, Or5m10, Or52ac1, Sstr2, Lamp3, Pde1c, Pate11, Slc14a2, Tas2r106, Washc1, Vmn2r85, Upk1a, AY358078,
Gm12185, Sat2, Naa38, Arpp21, Tmem40, Krtap20-2, P2rx1, Rgl2, Krt40, Prb1c, Defb47, Saa3, Pgam2, Tspan8, Elmod1, Rab39a, Npr3, Gtf3c6, Pcdhga1, Or10u4, Ssxb1, Defb37, Etfa, Or51e1, Hmox2,
Wif1, Vmn2r5, Or4x13, Dync2li1, Zbtb7c, Trcg1, C1rb, Cdh17, Arpp19, Pcdhb6, BC048546, Vmn1r35, Or1e34, LOC100040022, Kdm5d, Senp2, Cxcl15, Ifna7, Htr2b, Gripap1, Sag, Pla2g2a, Psg22, OLFR43, Dazap1,
BC014805, Cldnd2, Nat2, Or8b101, Cpa3, Peg12, Cd200r2, Adcyap1r1, Stfa3, Or10d4c, Amotl1, Rfx6, Cntn4, Prkacb, Lilra5, Zfp462, Or14j6, Arhgef28, Or51f5, Wdr76, Scn10a, Emc4, Chdh, Slc2a5, Cog7,
Vmn1r47, Rcan2, Tmem164, Mrgprg, Gusb, Or10g9b, Erp44, Trappc3, Lgals8, Cdc50b, Skap2, BC048671, Fancg, C1s1, Pate4, Tet1, Bcl2a1c, Or1j21, Gip, Zfp790, Or1e21, Tnxb, Pp2d1, Cyp2j6, Obox3,
Crisp3, Hsph1, Cdk17, Vmn1r68, Slc5a12, Wdr18, Mrgpra4, Dnajc12, Dapk1, Slc12a4, Meis2, Mtcp1, Cts3, Or13a19, Gm3985, Aadacl2fm2, Tra2b, Tgfa, Fdft1, Pate10, Nxf7, Vmn1r36, Tspan15, Mcm10, Atp5f1e,
Rabggta, Olfml2a, Fbln5, Zfp512, Hexd, Fabp2, Tex55, Cyp2c65, Tpm3, Cd22, Ptprd, Acadm, Or8b50, Kctd14, Hoxd13, Gm10267, Gpnmb, Ly9, Zfp655, Or1e1f, Sprr2a2, Kif16b, Gm12886, Ces1d, Gm6788,
Gm12888, Itga1, Defa6, Reg3a, Zfp933, Cabin1, Slc4a1, Or4b1d, Sparc, Krtap27-1, Jade1, Psg17, Grxcr2, Gpr82, Vmn2r6, Gtf2e1, Plscr1l1, Setdb1, Nlrx1, B630019K06Rik, Or4c106, Gm9758, Hsd17b7, Slc45a2, Golgb1,
Dysf, Or2ag15, Gpr174, Abi1, Defb51, Rpl6, Hmgb1-ps7, Scube2, Samt1b, Rhox3h, Polr2i, Haao, Cdcp3, Cfap100, Or9i16, Plekhf2, Clip4, Vmn1r7, Uts2r, Or1e16, Krtap8-1, Or8g28, Tas2r105, Mcmbp, Gm12253,
Clec4d, Lrrc8b, Samt4, Il18r1, Svs3b, Tiam2, Ttc36, Vmn1r48, Copb1, Topaz1, Or4d2b, Aqp7, Lrrc72, Krt36, Or52ab7, Cep78, Il17a, Tmsb15b2, Or2n1e, Filip1, Wfdc17, Chp2, Trim12c, Fam120c, Lnpk,
Pate12, Pde2a, Or5j1, CYPT8, Pramel12, Tmsb15l, Or7g30, Or10s1, Gkn1, Nop58, Vmn1r43, Gm12695, Cysltr2, Ppp2r2a, Vmn1r225, Obox6, 4930519F16Rik, Pkd1l3, Tlr4, Pnp, Gm12887, Or5an1c, Perm1, Serpinb9b, Opcml,
Elp6, Isg20, Or8g55, Cd63, Olfr908, Asb12, Gm7073, Ptk2b, 4930563M21Rik, Atp2b4, Khdc3, Uba3, Amer3, Stra6, Erbb2, Lce3c, Armcx3, Dtna, Prr23a3, Aspscr1, Sprr1a, Or10ab4, Plgrkt, Auts2, Tomm7,
Ccr2, Trim69, Ifitm3, Izumo3, Cd38, C1qtnf9, Or2g25, Sell, Defb6, Azi2, Mybpc3, Ifi44l, Mymx, Pnoc, Ubap1, Timd2, Or1e23, Or4c111, Pitx3, Prkd3, V1ra8, Or2v1, Sowaha, Map3k19, Pzp2,
Cwf19l2, Casp1, Vmn1r60, Slco3a1, Or5d47, Ppp1r14bl, Cd300a, Klra23, C2cd4a, Or2ad1, Ccl21f, Cr2, Slc4a8, Zfp352, Scp2, Stra6l, Hbb-bh1, Gm6985, Or10a48, Nipsnap3a, Il9r, Arxes1, Rai1, Stfa2l1, Fam53b,
Chml, Or11l3, Or4b1, Cypt15-ps, 2010003K11Rik, Ift70a2, Abca8a, Fam124b, Ppp1r3b, Cyp2c54, Or10d1, Fgfbp3, Dock5, Vmn2r113, Csn1s1, Tmem220, Mcu, Klhl7, Il10, Gm2663, Zfp958, Dcaf8l, Rad54l2, Fhl5, Cypt2,
Gabbr1, Glycam1, BC096441, Or5b124, Prh1, Prl8a9, Zfp229, Vmn2r2, Adam34, Or51ah3, Ackr5, H1f7, Plxna2, Epyc, Lcn12, Gm5544, Hmox1, Or10u3, Or5b123, Slc5a2, Zfp959, Tspan6, Or7e168, Mylpf, Casp4,
Ms4a6b, Scgb3a1, Strn4, Trdn, Ppp1r3e, Tmprss5, Or1d2, Lhx9, Pnn, Gm5082, Nlrc4, Mettl27, Or5p5, Or8d4, Prr13, Or2a5, Cd1d2, Trem3, Slc25a21, Septin3, BC031353, Otulinl, Ctsk, Acadvl, Or4c114,
Pdcl, Nckap1l, Pla2g12b, Rsph14, Naip5, Oas1h, Pklr, Or9m1b, Cyp2c69, Tas2r125, Mdc1, Or52s6, Msr1, Xab2, Or4n4b, Ggct, Or5ac23, Ccz1, Zfp953, Dnajc19, Or4c105, Mcf2, Oc90, Kcnc2, Acnat2,
Inpp4b, BC026782, Or7a37, Hepacam2, 2610318N02Rik, Zdhhc25, Mterf1b, H2-Ea, Cdhr3, Sva, Smim48, Pex14, Tlr6, Bcl2a1d, Dpy30, Kcnip4, Hoxb3, Chd9, Ubxn6, Zfp781b, Rpe65, Defb26, Clcn3, Defb34, Isl1,
Slc7a8, Cpb1, Ccdc136, Cyp2f2, Snx10, Coq8a, Tas2r124, Aadacl2, Or4c113, Gm6710, Or10ak9, H2bw2, Exoc3l4, Pcdhb10, Mknk1, Defb10, Chst2, Dnah7b, Fgf14, Olfr899, Cd4, Map3k13, Or52s19, Or5a1, Gm14305,
Sat1, Cwc25, Pwp2, Cyp21a1, Vmn1r40, Ppp2r3c, Cd48, Ghr, Mrpl33, Apobec1, Pfpl, Rbp1, Flg2, Or1j13, Prpf38a, Rnf13, Rpl17, Erv3, Angptl4, 1110032F04Rik, Defa31, Sh2d1a, Cpvl, Slc27a5, Or7e170,
Apcdd1, Gabarapl1, Adora3, Tmem128, Or12k8, OTTMUSG00000016609, Cd36, Bex2, Psmd10, Rab8b, Gm13547, Gm8439, CCL21C, Or4a74, Dync1i2, Or8g35, Aoc1l2, Or52b3, Tas2r137, H2bc14, Zfp353-ps, Tas2r113, Chmp2b, Sp140l1, Izumo1,
Samd7, Or52e4, Csta1, Ftdc1, Or5p53, Tgs1, Or1n2, Psmb5, Or5w20, Adam21, H2ac4, Gm5409, Rbm12b1, Slc30a5, Or1af1, Lcn3, Zdhhc23, H2al1j, Zkscan14, Ugt1a6a, Gxylt2, Polb, Ktn1, 4930453N24Rik, Stox2,
Odam, Gnal, Gabrp, Mettl17, Fimp1, Skint2, Or10h5, Greb1, Or7a39, Vnn1, Ssb, Abca17, Defb14, Aif1, Tkt, Sdr16c6, Lipc, Zfp688, Polrmt, Eppin, Mroh9, Or8j3c, Tyms, Pdzrn4, Prss28,
Zfp217, Sec24d, Gm2a, Or3a1b, Or52e3, Rft1, 4930503E14Rik, Appl1, Exoc4, Nat9, Gulp1, Ugt2b35, Il18, Or4a75, Dppa5a, Ifitm7, Mogat2, Prss39, Defb30, Pomgnt1, Ctsz, Lrrc36, Mgat1, Pate1, Parp14,
Retnlb, Col6a5, Map2k6, Zfp799, Or1e22, Ctrb1, Gstm4, Crh, Cyp1a2, Treml4, Rabgef1, Il36rn, Cyp2ab1, Or2d3b, Sytl3, Zfp773, Gpr141b, Atp6v0a1, Senp7, Iigp1, Tssk5, Gm9, Atp10a, Prps1l1, Bcat1,
Fam161a, Or8a1, Zpld2, Klra19, Defa3, Zmat4, Ece2, Clnk, Klrd1, Dnd1, Neurod4, Calr3, Usp18, Ppil6, Ncoa7, Tas2r122, Supt4b, Or10d5, Coil, Or5k14, Ect2l, Or52n4, Or5p54, Tmsb15b1, 1700037C18Rik,
Ankrd52, Klrh1, Mbd1, Fabp6, Rpl7a, Vmn2r102, Septin12, Nxf3, Or4f58, She, Sp140l2, Gzmk, Or14c41, Edar, Tmem50a, Oit3, Vmn2r15, Gm4736, ABP1, Cdkal1, Trim36, Rbl1, Or10a3m, Kcnmb2, Krtap5-5,
Crisp1, Recql5, Serpinb11, Ncf2, Rgs3, Prl7c1, Vmn2r14, Pcbp2, Msantd4, Axdnd1, H2-T3, Klra9, Sgk3, Plekhs1, Gimap7, Or52b4, Hsf3, Slc40a1, Ccr1l1, Nmt1, Gnas, Or4a2, Acp3, Chgb, Slc26a2,
Cep15, Sh3glb2, Lipk, Vmn1r55, CYPT7, Hyal4, Myo1f, Alyreffm10, Or51t4, Lrrc1, Orm1, Uprt, Pramel17, Pcdhgb8, Emd, Cyp2c66, Or8g33, Phyhipl, Dnajc5b, Psg21, Mdfic2, Bmerb1, Ptprj, Ftsj3, Or8c15,
Plpp7, Cmah, Cypt4, Cd33, Kng1, Gm8267, Ccdc25, Or3a1d, Or51a39, Lin28a, Or8g34, Or14j8, Aqp2, Aadacl4fm4, Or2ag13, Tasl2, Sult1c2, Cfd, Ccr1, Tnk2, Cd200r3, Lrif1, Dpyd, Cfap74, Marchf11,
Susd6, Dnajb7, Or6k4, Coa7, Acaca, Fam47e, Wmp, Nxnl2, Cadm2, Fam193a, Or5ak4, Tnfsf12, Icosl, Defb48, Spp1, Rasal1, Clvs2, Prl8a2, Ppp4r3c1, Clca2, Or5ak23, Psca, Or6c69c, Slc15a2, Or52e18,
Pdzd9, Trim25, Galnt13, BC055004, Sult2a5, Proc, Wfdc15a, Or5t7, Serpina3a, Fto, Fcgr2b, Aadacl2fm1, Capn3, Upp2, Or4b1c, Ndufb6, Scgb3a2, Or6c215, Cldn34b3, Kctd1, Slc22a8, Pcdhb9, Hdac7, Or4c121, Mmp3,
Khdc1a, Hcls1, Arid3b, Tex38, Cmklr1, Zfy2, Capn15, Krtap4-21, Asnsd1, Fbln2, Clcn4, Casp8, Dram2, Arsa, Abra, Ucn3, Scarb2, Tas2r103, Zscan4f, Vmn1r88, Gm14434, Defa24, Tbc1d8, Osgin2, Vmn1r177,
Asb3, Adam1a, Reg3b, Ptrh2, Sh3bp2, Or2y1e, Prp2, H2al1k, Angel2, Or4f54, Zfp52, Ddi1, Dennd10, Vmn1r228, Birc6, Trabd2b, Aox2, 4930562C15Rik, Krt77, Gm8369, Hba-a2, Ppip5k1, Or8b56, Prb1b, Wipi2,
Dnaaf3, Abhd10, Defa17, B4galnt4, Ms4a6c, Or10al7, Or1ad6, Or9g4, Mkln1, Rnf220, Or4a66, Ces1e, Vmn2r12, Rnf8, Csn1s2b, Zfp866, Slc12a1, AU018091, Or10a3n, Slc6a2, Ceacam10, Krtap4-20, Poglut3, Mcidas, S100z,
Dlgap1, Or4n4, Calhm1, Gm15217, Or8b8, Steap4, Htatip2, Gm14308, Rheb, Kank1, Arid3c, Pdgfc, Tdpoz7, Rprm, Gfi1b, Cma2, Rpl3l, Zfp605, Tomm20l, Or10v1, Lce1d, Mgat4f, Lao1, Itgal, C1qtnf7,
Or4c110, Or13a20, Ankrd29, Or5aq6, Speer4b, Ank3, 4921509C19Rik, Hmgcll1, Tmem107, Sprr2i, H2ab1, Or12j4, Or5t16, H2AFB1, 5031410I06Rik, Lsm5, Or5g9, Romo1, Atp6v1b2, Zscan4c, Csta3, Vmn1r29, Dnttip2, Dok2, Or8g19,
Tdpoz5, Kbtbd7, Or4c12, Mrpl54, Lsm2, Tnni3k, Cdon, Gbp2b, H2al1a, Or5h22, Or2ag12, Rpl9, Snx22, Hdgfl1, Ct55, Taar6, Ifnb1, Fcamr, Mup3, Psg29, Sult2a6, G6pdx, Prickle3, Celf4, Ppp1r12a,
Narf, Vmn1r37, Gm4987, Arhgef6, Krtap5-4, 1700109H08Rik, Tmem258, Or9g19, Pcdhb15, 4933411K16Rik, Rps5, Or10g3, Hbb-y, Glmn, Creg1, 4930558K02Rik, Nags, Slc7a9, Mup1, Rab3gap1, Kpna7, Hoxc4, Or8c16, Smcp, Ap1g1,
Tceal8, Vmn1r224, Acsl4, Cnga1, Atp1a1, 1700123O20Rik, Sephs1, Asprv1, Nfat5, Slc46a3, Khdc1b, Pigu, Ptx4, Satl1, Klra3, Nos1ap, Kprp, Sp140, Ndfip2, Rab17, Ugt1a5, Glrp1, Zfp595, Dcun1d5, Kcnj1,
Spmip1, Fcer1a, LOC100040911, Phrf1, Gpr151, Acer3, Defb20, Cypt1, Fpr2, Klhl9, Rab11fip3, Slc67a1, Thrsp, Trarg1, Esco2, Aldh8a1, Or8c9, Riiad1, Rragb, Mlip, Apoh, Cspg5, Oosp3, Oma1, Akap6,
Snx32, Dip2b, Pbld1, Ube2e1, Or5b120, Tas2r129, Ifna4, Ctnnbip1, Mcpt4, Vmn1r52, Or8k38, Zfp882, Ifit1, Stx7, Magix, Rps6kl1, 4930571K23Rik, Pld3, Rfpl4b, Serpinb3d, Ndufa5, Eln, Ripor2, Gm5591, C1qa,
Or5m12, Pear1, Ipcef1, Lcn6, H1f1, Dio2, Optc, Gab3, Ctc1, Or11g27, Prl8a8, Fasl, Amy1, Rab29, Ifi44, Cdx4, Or8g32, Snrpn, Awat1, Phf8l, Cabs1, Urad, Gm2026, Tacc3, Cst5,
Olfr197, Mpv17, Il5ra, Pcdhb4, Katnal2, Gm5458, Epg5, Slc35d2, Slc30a2, Fam135b, Defb2, Or2d4, Clec4a1, Samt1, Pgk2, Cd160, Ppp2r2b, Tbx1, Psmb1, Akr1c19, Cldn17, Jaml, Odf2, Or51k2, Fermt3,
Slc18b1, Pak3, Ank2, Snx20, Bcl6, Zfp931, Kcnj6, Insl6, Mrpl51, Or10d1c, Dffa, Sprr2d, Cd80, Scgb2b2, H2bc4, Rhbdl2, Actl7a, Reg3d, Tmem238, Fpr-rs4, Usp4, Mybpc1, Sec16b, Icmt, Krtap4-23,
Or5d43, 4930523C07Rik, Kcnk13, Grhl2, Catsperb, Or1e33, Clec16a, Ltc4s, Zfp420, Klf1, Vmn1r179, Tlr12, Pcbd2, Fundc1, Myoc, Osbpl3, Or2w1, Sntb1, Nedd9, Ear4, Rbm47, Or8g24, Krtap14, Sytl2, Fstl4,
Slc24a3, Or8b41, Vmn1r46, Mllt10, Eps15, Zscan26, Lipi, OLFR403, Ces1a, Scn9a, Gm14430, Mga, Lcor, Cfap126, Guf1, Snf8, Defb18, Gtpbp6, Gm5797, Tfpt, Ferd3l, LOC100041223, Tmc5, Tigd4, Gp1ba,
Tnik, Speer1h, Slfn14, Ddo, Pdxp, Scgb2b20, Akr1c20, Dph3, Pla2g12a, Astn1, Or8c10, Or5g29, Golt1a, Or7e166, Mapk13, Or8b12c, Mup20, Pi4ka, Evx1, Kat2b, Mks1, Ash1l

Gene list: NR3C1 (mouse)
